# Thra (thyroid hormone receptor alpha)

Organism: Mus musculus
Source: TransmiR v3, ChIP-seq

Level 1: binding at a predicted promoter (7):
mmu-mir-3074-2, mmu-mir-101c, mmu-mir-21c, mmu-mir-7084, mmu-mir-1903, mmu-mir-6397, mmu-mir-7023
